TG(24:0/18:3(6Z,9Z,12Z)/20:5(5Z,8Z,11Z,14Z,17Z))
Homo sapiens, Harmonizome dataset HMDB Metabolites of Enzymes

Link: http://www.hmdb.ca/metabolites/HMDB47409
Set type: metabolite
Association: protein-metabolite associations by manual literature curation
Measurement: association by literature curation

Genes (34):
APOA1 APOA4 APOA5 APOB APOC3 APOE CD36 CEL CES1 CETP CPT1A CPT1B CPT2 DGAT1 DGAT2 LIPA LIPC LIPE LIPF LIPG LPL MGLL MOGAT1 MOGAT2 MOGAT3
MTTP P4HB PLB1 PNLIP PNLIPRP1 PNLIPRP2 PNPLA3 PNPLA4 SLC27A1
